Organism: Homo sapiens
Source: Enrichr library DisGeNET
Set type: genes associated with a disease
Resource: https://www.disgenet.org

Genes (24):
ALPL, ATP12A, BGLAP, BMPR1A, EBP, EXT1, EXT2, FGF23, FGFR3, FLNA, GALNT3, HTR1B, LEMD3, LRP5, PSMB8, PTEN, PTH, RPS19, RUNX2, SLC39A14, SOST, TGFB1, TGFBI, TPH1

Gene list: Hyperostosis
